Organism: Rattus norvegicus
Source: Gene Ontology annotations
Aspect: biological process
Evidence codes: IEP expression pattern; IMP mutant phenotype; ISO sequence orthology; ISS sequence or structural similarity

Genes annotated directly (6):
- Fzd9 (frizzled class receptor 9): involved in, ISS; ISO
- Tmem18 (transmembrane protein 18): involved in, IMP PMID:31288024
- Runx2 (RUNX family transcription factor 2): involved in, IEP PMID:26345541
- Lgr6 (leucine-rich repeat-containing G protein-coupled receptor 6): acts upstream of or within, ISO
- Ccn3 (cellular communication network factor 3): involved in, ISS; ISO
- Postn (periostin): involved in, IEP PMID:17878602

GO term: bone regeneration
The regrowth of bone following its loss or destruction.
Identifier: GO:1990523
Parent terms: is a tissue regeneration
